SNORD83A (Homo sapiens): relations recorded in curated interaction databases

SNORD83A interacts with RNA18S5 (IntAct) [PMID 27184079]; SNORD16 (IntAct) [PMID 27184079]; TRIM25 (BioGRID) [PMID 29117863].